Organism: Homo sapiens
Source: Harmonizome dataset CTD Gene-Chemical Interactions
Set type: chemical
Association: gene-chemical associations by manual literature curation
Measurement: association by literature curation

Genes (339):
ABCB1, ABL1, ACAA2, ACADL, ACE, ACO1, ACO2, ACP5, ACTA2, ADRB2, AGER, AGT, AHR, AK3, AKT1, ALAD, ALB, ALDH6A1, ALDOA, ALG2, APOA1, APOB, APP, AR, ARNT,
ARRB2, ASPA, ATP7B, ATXN3, B3GAT1, BAX, BCL2, BCL2L1, BDKRB1, BDNF, BGLAP, BIRC3, CASP3, CAT, CCL2, CCN2, CCNB1, CCND1, CCS, CCT7, CD14, CDH1, CDKN1A, CEBPA, CEBPB,
CLU, CNN1, CREB1, CREBBP, CRP, CSNK2A1, CSRP3, CTNNB1, CTSK, CUX1, CXCL5, CXCL8, CYP1A2, CYP2E1, CYP7A1, DLD, DNMT3A, DRD3, DRD4, DSPP, EEF1A1, EGF, EGFR, EGLN1, EGR1,
EIF2AK1, ELK1, ENO1, ENPP7, EP300, ESR1, ETV4, FABP1, FAS, FASLG, FASN, FCER1A, FGF9, FNTA, FNTB, FOS, FOXA2, FOXH1, FOXO1, FOXO4, FTL, G6PD, GABRA1, GABRA6, GABRB2,
GABRG2, GABRR3, GAP43, GAPDH, GCG, GCLC, GCLM, GH1, GHR, GJA1, GLRA1, GOT2, GPC1, GRIN2A, GRIN2B, GRK1, GSK3B, GSR, GUCA2B, HADH, HBEGF, HDAC1, HDAC4, HDAC6, HDAC8,
HEPH, HFE, HGF, HIF1A, HINT1, HMGB2, HMGCS2, HMOX1, HNF4A, HRG, HSD17B10, HSF1, HSPA1A, HSPA1B, HSPA5, ICAM1, IFNA1, IFNG, IGF1, IGF1R, IGF2, IGFBP1, IGFBP3, IGFBP4, IGFBP5,
IKBKB, IL10, IL1A, IL1B, IL1RN, IL2, IL2RA, IL3, IL4, IL6, IL6ST, INS, INSR, IREB2, IRS1, IRS2, IRS4, ITGAM, JUN, KEAP1, KLK3, KLK5, KLK8, KRT14, KSR1,
LCK, LDLR, LEP, LEPR, LHB, LTA4H, MAPK1, MAPK3, MAPK8, MAPT, MCOLN1, MDM2, MDM4, MGMT, MID1, MITF, MMP2, MMP3, MMP9, MPO, MT1A, MT2A, MT3, MTF1, MTTP,
MYB, MYC, NCF1, NDUFV2, NFATC4, NFE2L2, NFIC, NFKB1, NFKBIA, NGB, NME1, NMNAT1, NOS2, NOTCH1, NR3C1, NTRK2, OPRD1, OPRM1, P2RX2, P2RX4, P4HB, PARP1, PDCD4, PDGFRB, PDIA3,
PGLYRP2, PKM, PLAT, PLG, PML, POR, PPA2, PPARA, PPP2R1A, PPP2R2A, PRDX1, PRKCA, PRKCB, PRKCG, PRL, PRLR, PRNP, PSEN1, PSPH, PTEN, PTGES, PTGS2, PTPN1, PYCR2, RAB3A,
RAF1, RARA, RCAN1, RELA, RGS17, RHOBTB1, RPIA, RUNX2, S100A2, S100A8, S100A9, SEMG1, SEMG2, SERPINA5, SERPINB3, SERPINE1, SERPINH1, SHANK3, SIVA1, SLC11A2, SLC12A5, SLC15A1, SLC17A7, SLC1A1, SLC1A2,
SLC30A1, SLC30A10, SLC30A2, SLC30A3, SLC30A4, SLC30A5, SLC30A6, SLC30A7, SLC30A8, SLC30A9, SLC39A1, SLC39A10, SLC39A11, SLC39A12, SLC39A13, SLC39A14, SLC39A2, SLC39A3, SLC39A4, SLC39A5, SLC39A6, SLC39A7, SLC39A8, SLC39A9, SLC40A1,
SLC6A3, SMAD1, SMAD2, SMAD3, SNAI2, SNAP25, SOD1, SOD2, SP1, SRC, SRSF9, SST, STAT4, STAU2, TF, TFRC, TH, THRB, TNF, TNFAIP3, TNFRSF11A, TNFRSF1A, TNNT2, TP53, TP73,
TPI1, TPM1, TTC9C, TTR, TUFM, TXN, TXNRD1, TXNRD3, VCAM1, VDR, VEGFA, XDH, XPA, ZACN

Set: Zinc
Link: http://ctdbase.org/detail.go?type=chem&acc=D015032
